TRAPPIII protein complex
Gallus gallus, Gene Ontology annotations

A complex that functions in anterograde transport at the Golgi and also regulates autophagy. In yeast it includes at least the following subunits: Bet3 (as homodimer), Bet5, Trs20, Trs23, Trs31, Trs33, Trs85. TRAPPIII may include further, as yet undescribed, proteins.

Identifier: GO:1990072
Parent terms: is a TRAPP complex; part of Golgi apparatus
Aspect: cellular component
Evidence codes: IBA biological aspect of ancestor

Genes annotated directly (3):
- TRAPPC5 (trafficking protein particle complex 5): part of, IBA
- TRAPPC13 (trafficking protein particle complex 13): part of, IBA
- TRAPPC8 (trafficking protein particle complex 8): part of, IBA
